Regulator: Hist3h2ba (H2B clustered histone 27)
Species: Mus musculus
Database: RegNetwork

Targets (18):
H2aj Hdac7 Hdac3 Hdac10 Hdac4 Hdac5 Hdac9 H3c8 Hdac11 H3c7 H3c10 Hdac6 H3c11 Cd2 H3f3a Hdac2 Hdac8 Hdac1
